# sodium channel inhibitor activity

Organism: Homo sapiens
Source: Harmonizome dataset GO Molecular Function Annotations 2023
Set type: molecular function
Association: gene-molecular function associations from curated gene annotations
Measurement: association by literature curation

Stops, prevents, or reduces the activity of a sodium channel. (Gene Ontology, GO_0019871)

Genes (8):
- NEDD4 (NEDD4 E3 ubiquitin protein ligase)
- COMMD1 (copper metabolism domain containing 1)
- SCN3B (sodium voltage-gated channel beta subunit 3)
- DDI2 (DDI proteasomal shuttling factor 2)
- SCN1B (sodium voltage-gated channel beta subunit 1)
- NEDD4L (NEDD4 like E3 ubiquitin protein ligase)
- PCSK9 (proprotein convertase subtilisin/kexin type 9)
- CAMK2D (calcium/calmodulin dependent protein kinase II delta)

Link: http://amigo.geneontology.org/amigo/term/GO:0019871
